Terminal tremor
Homo sapiens, Enrichr library DisGeNET

Set type: genes associated with a disease
Resource: https://www.disgenet.org

Genes (30):
- POLR3B (RNA polymerase III subunit B)
- TGM6 (transglutaminase 6)
- VLDLR (very low density lipoprotein receptor)
- CSTB (cystatin B)
- PIK3CA (phosphatidylinositol-4,5-bisphosphate 3-kinase catalytic subunit alpha)
- ATCAY (ATCAY kinesin light chain interacting caytaxin)
- PRICKLE1 (prickle planar cell polarity protein 1)
- TBP (TATA-box binding protein)
- ITM2B (integral membrane protein 2B)
- PTEN (phosphatase and tensin homolog)
- SPTBN2 (spectrin beta, non-erythrocytic 2)
- PNPLA6 (patatin like domain 6, lysophospholipase)
- ABHD12 (abhydrolase domain containing 12, lysophospholipase)
- HYCC1 (hyccin PI4KA lipid kinase complex subunit 1)
- GSS (glutathione synthetase)
- PLA2G6 (phospholipase A2 group VI)
- FMR1 (fragile X messenger ribonucleoprotein 1)
- VWA3B (von Willebrand factor A domain containing 3B)
- KCNJ10 (potassium inwardly rectifying channel subfamily J member 10)
- CTDP1 (CTD phosphatase 1)
- SCARB2 (scavenger receptor class B member 2)
- ABCB7 (ATP binding cassette subfamily B member 7)
- CACNA1A (calcium voltage-gated channel subunit alpha1 A)
- GJC2 (gap junction protein gamma 2)
- TENM4 (teneurin transmembrane protein 4)
- FXN (frataxin)
- RARS1 (arginyl-tRNA synthetase 1)
- AKT1 (AKT serine/threonine kinase 1)
- SCP2 (sterol carrier protein 2)
- CCDC88C (coiled-coil and HOOK domain protein 88C)
